hsa-miR-17-92
Homo sapiens, miRecords validated targets

Validated targets (2):
- HIF1A (hypoxia inducible factor 1 subunit alpha): PMID 18632605
- PTPRO (protein tyrosine phosphatase receptor type O): PMID 18644370
